Organism: Mus musculus
Source: Mouse Genome Informatics, Mammalian Phenotype annotations of single-gene genotypes
Further genes annotated only to more specific terms: 346

Genes whose perturbation gives this phenotype (216):
- 1700030J22Rik: 1700030J22Rik<em1(IMPC)J>/1700030J22Rik<em1(IMPC)J>
- 4833411C07Rik: 4833411C07Rik<em1Cecad>/4833411C07Rik<em1Cecad> PMID:32005828
- Abcc8: Abcc8<tm1Jbry>/Abcc8<tm1Jbry> PMID:12035032; Abcc8<tm1.1Fmas>/Abcc8<tm1.1Fmas> PMID:23903354
- Abcg2: Abcg2<em1Omw>/Abcg2<em1Omw> PMID:32488095
- Acyp1: Acyp1<em1(IMPC)J>/Acyp1<em1(IMPC)J>
- Adgrf5: Adgrf5<m1Btlr>/Adgrf5<m1Btlr>
- Adipoq: Adipoq<tm1Ish>/Adipoq<tm1Ish> PMID:15907819; Adipoq<tm1Far>/Adipoq<tm1Far> PMID:16595853
- Adipor1: Adipor1<tm1Tka>/Adipor1<tm1Tka> PMID:17268472
- Adipor2 (adiponectin receptor 2): Adipor2<tm2Dgen>/Adipor2<tm2Dgen> PMID:17068142
- Adora2a: Adora2a<em1(IMPC)H>/Adora2a<em1(IMPC)H>
- Afmid: Afmid<tm1b(EUCOMM)Wtsi>/Afmid<tm1b(EUCOMM)Wtsi> PMID:26432886
- Ager: Ager<tm1.1Arnd>/Ager<tm1.1Arnd> PMID:12651605; Ager<tm1.1Hyam>/Ager<tm1.1Hyam> PMID:16873687
- Agpat2: Agpat2<tm1Garg>/Agpat2<tm1Garg> PMID:26880786; Agpat2<Gt(OST438470)Lex>/Agpat2<Gt(OST438470)Lex> PMID:21051554
- Alx3: Alx3<tm1Hubr>/Alx3<+> PMID:21104068
- Ank2: Ank2<tm2.1Bnt>/Ank2<tm2.1Bnt> PMID:26168218; Ank2<tm3.1Bnt>/Ank2<tm3.1Bnt> PMID:26168218; Ank2<tm3.1Bnt>/Ank2<+> PMID:26168218
- Apoc3: Apoc3<tm1Unc>/Apoc3<tm1Unc> PMID:15734841
- Atp8a2: Atp8a2<em1(IMPC)J>/Atp8a2<+>
- Bad (BCL2-associated agonist of cell death): Bad<tm1Meg>/Bad<tm1Meg> PMID:18223655
- Bbs12: Bbs12<tm1.1Vmar>/Bbs12<tm1.1Vmar> PMID:22958920
- Bbs4: Bbs4<Gt1Nk>/Bbs4<Gt1Nk> PMID:16794820
- Bbs5: Bbs5<tm1b(EUCOMM)Wtsi>/Bbs5<tm1b(EUCOMM)Wtsi>
- Becn2: Becn2<tm1.1Blev>/Becn2<+> PMID:23954414
- Bltp1: Bltp1<tm1b(EUCOMM)Hmgu>/Bltp1<+>
- Bmp4: Bmp4<tm1Blh>/Bmp4<+> PMID:21471216
- Bscl2: Bscl2<tm1.2Gliu>/Bscl2<tm1.2Gliu> PMID:21551454; Bscl2<tm1.1Lchan>/Bscl2<tm1.1Lchan> PMID:22269949; Bscl2<tm1Geno>/Bscl2<tm1Geno> PMID:23680914; 1 more
- Cacna1e: Cacna1e<tm1.1Tsch>/Cacna1e<tm1.1Tsch> PMID:15630454; Cacna1e<tm1.1Tsch>/Cacna1e<tm1.1Tsch> PMID:15777780
- Cacnb2: Cacnb2<tm1.1(KOMP)Vlcg>/Cacnb2<tm1.1(KOMP)Vlcg>
- Capn12: Capn12<tm1b(EUCOMM)Hmgu>/Capn12<tm1b(EUCOMM)Hmgu>
- Carmil2: Carmil2<tm1b(KOMP)Mbp>/Carmil2<tm1b(KOMP)Mbp>
- Casp4: Casp4<tm1b(KOMP)Wtsi>/Casp4<tm1b(KOMP)Wtsi>
- Ccdc28b (coiled coil domain containing 28B): Ccdc28b<em1Jlba>/Ccdc28b<em1Jlba> PMID:35653384
- Ccdc3: Ccdc3<tm1Ish>/Ccdc3<tm1Ish> PMID:25605713
- Ccdc80: Ccdc80<tm1Ftrm>/Ccdc80<tm1Ftrm> PMID:22753645
- Ccl2: Ccl2<tm1Rol>/Ccl2<tm1Rol> PMID:17473219
- Ccnd2: Ccnd2<tm1b(KOMP)Mbp>/Ccnd2<tm1b(KOMP)Mbp>
- Cdc20: Cdc20<tm1.1(KOMP)Vlcg>/Cdc20<+>
- Cebpa: Cebpa<tm6Nerl>/Cebpa<tm6Nerl> PMID:17290224
- Cebpb: Cebpb<tm1Vpo>/Cebpb<tm1Vpo> PMID:15762841
- Cep19: Cep19<tm2.1Jmgi>/Cep19<tm2.1Jmgi> PMID:24268657
- Cldn12: Cldn12<tm1.1(KOMP)Vlcg>/Cldn12<tm1.1(KOMP)Vlcg> PMID:31511021
- Clock: Clock<m1Jt>/Clock<m1Jt> PMID:15845877
- Cort: Cort<tm1Ldl>/Cort<tm1Ldl> PMID:21971153
- Cpe: Cpe<tm1Yplo>/Cpe<tm1Yplo> PMID:15358678; Cpe<tm1b(EUCOMM)Hmgu>/Cpe<tm1b(EUCOMM)Hmgu>
- Cpt1c: Cpt1c<tm1Dhwu>/Cpt1c<tm1Dhwu> PMID:19224198
- Crebbp: Crebbp<tm1Few>/Crebbp<tm1Few> PMID:15146178; Crebbp<tm1Few>/Crebbp<+> PMID:15146178
- Csf2: Csf2<tm1Mlg>/Csf2<tm1Mlg> PMID:17483299
- Csnk1g2: Csnk1g2<tm1b(EUCOMM)Wtsi>/Csnk1g2<tm1b(EUCOMM)Wtsi>
- Cthrc1: Cthrc1<tm1Vli>/Cthrc1<tm1Vli> PMID:23056600
- Cxcr3: Cxcr3<tm1Dgen>/Y
- Cyb5r4: Cyb5r4<tm1Hfb>/Cyb5r4<tm1Hfb> PMID:15247412
- Cyp19a1: Cyp19a1<tm1Toda>/Cyp19a1<tm1Toda> PMID:12553872
- Dbil5: Dbil5<tm1(KOMP)Wtsi>/Dbil5<tm1(KOMP)Wtsi>
- Dbnl: Dbnl<tm1b(KOMP)Wtsi>/Dbnl<tm1b(KOMP)Wtsi>
- Ddr2: Ddr2<slie>/Ddr2<slie> PMID:18483174
- Dnajc15: Dnajc15<tm1b(KOMP)Wtsi>/Dnajc15<tm1b(KOMP)Wtsi>
- Dnajc19: Dnajc19<tm1a(EUCOMM)Hmgu>/Dnajc19<tm1a(EUCOMM)Hmgu>
- Dtx1: Dtx1<em1(IMPC)H>/Dtx1<em1(IMPC)H>
- Eid2b: Eid2b<em1(IMPC)J>/Eid2b<+>
- Elapor1: Elapor1<tm1b(EUCOMM)Hmgu>/Elapor1<+>
- Ero1b: Ero1b<Gt(P077G11)Wrst>/Ero1b<+> PMID:20308425; Ero1b<Gt(P077G11)Wrst>/Ero1b<Gt(P077G11)Wrst> PMID:20308425
- Esr1: Esr1<tm1Ksk>/Esr1<tm1Ksk> PMID:19366879; Esr1<tm1.1Gust>/Esr1<tm1.1Gust> PMID:22800760
- Esr2: Esr2<tm1Unc>/Esr2<tm1Unc> PMID:19366879
- Ezh1: Ezh1<tm1b(EUCOMM)Wtsi>/Ezh1<tm1b(EUCOMM)Wtsi>
- Fam184b: Fam184b<tm2b(EUCOMM)Wtsi>/Fam184b<tm2b(EUCOMM)Wtsi>
- Fam221a: Fam221a<em1(IMPC)Ccpcz>/Fam221a<em1(IMPC)Ccpcz>
- Fbxo2: Fbxo2<tm1b(EUCOMM)Wtsi>/Fbxo2<tm1b(EUCOMM)Wtsi>
- Ffar1: Ffar1<tm1Lex>/Ffar1<tm1Lex> PMID:23403053
- Ffar4: Ffar4<tm1Gdds>/Ffar4<tm1Gdds> PMID:22343897
- Fgf21: Fgf21<tm1Emf>/Fgf21<tm1Emf> PMID:19819944
- Foxo1: Foxo1<tm2.1Dac>/Foxo1<tm2.1Dac> PMID:22055502
- Fto: Fto<I367F>/Fto<I367F> PMID:19680540
- Gad2: Gad2<tm1Miya>/Gad2<tm1Miya> PMID:14676944
- Gcg (glucagon): Gcg<tm1Yhys>/Gcg<tm1Yhys> PMID:19819987
- Gck: Gck<tm1Mgn>/Gck<tm1Mgn> PMID:9867845; Gck<tm1.1Mgn>/Gck<tm1.1Mgn> PMID:9867845; Gck<Gls006>/Gck<Gls006> PMID:22698525; 2 more
- Gckr (glucokinase regulatory protein): Gckr<tm1Bms>/Gckr<tm1Bms> PMID:10588736
- Gcn1: Gcn1<em1(IMPC)J>/Gcn1<+>
- Ggps1: Ggps1<tm1b(EUCOMM)Wtsi>/Ggps1<+>
- Gipr: Gipr<tm1Thor>/Gipr<tm1Thor> PMID:14966573
- Glis3: Glis3<tm1Hiha>/Glis3<tm1Hiha> PMID:19481545; Glis3<tm1.2Chan>/Glis3<tm1.2Chan> PMID:21786021
- Glp1r: Glp1r<tm1Ddr>/Glp1r<tm1Ddr> PMID:23434938; Glp1r<tm1Ddr>/Glp1r<tm1Ddr> PMID:23403053
- Gnas: Gnas<tm4Lsw>/Gnas<+> PMID:15883378
- Gng13: Gng13<tm1.1(KOMP)Vlcg>/Gng13<+>
- Gper1: Gper1<tm1.1Lmlf>/Gper1<tm1.1Lmlf> PMID:18845638
- Gpi1: Gpi1<b-m1Neu>/Gpi1<b-m1Neu> PMID:8417789; Gpi1<b-m2Neu>/Gpi1<b-m2Neu> PMID:8417789
- Gpn1: Gpn1<em1(IMPC)J>/Gpn1<+>
- Gpr12: Gpr12<tm1Dgen>/Gpr12<tm1Dgen> PMID:16887097
- Gpr26: Gpr26<tm1Yugs>/Gpr26<tm1Yugs> PMID:22815809
- Gpr39: Gpr39<tm1Dgen>/Gpr39<tm1Dgen> PMID:19213841
- Gprc6a (G protein-coupled receptor, family C, group 6, member A): Gprc6a<tm1Ldq>/Gprc6a<tm1Ldq> PMID:19050760
- Grhl3: Grhl3<tm1a(EUCOMM)Wtsi>/Grhl3<+>
- Gstt1: Gstt1<tm1a(EUCOMM)Hmgu>/Gstt1<tm1a(EUCOMM)Hmgu>
- Haao: Haao<tm2b(KOMP)Mbp>/Haao<tm2b(KOMP)Mbp>
- Herpud1: Herpud1<tm1Kame>/Herpud1<tm1Kame> PMID:22479592
- Hmgn3: Hmgn3<tm1.2Mbus>/Hmgn3<tm1.2Mbus> PMID:19651901; Hmgn3<tm1.2Mbus>/Hmgn3<tm1.2Mbus> PMID:23620591
- Hnf1a: Hnf1a<tm1Mya>/Hnf1a<tm1Mya> PMID:9593777
- Hrh3: Hrh3<tm1.1Jhwa>/Hrh3<tm1.1Jhwa> PMID:21239440
- Hsf2bp: Hsf2bp<tm1a(EUCOMM)Hmgu>/Hsf2bp<tm1a(EUCOMM)Hmgu>
- Hunk: Hunk<tm1b(EUCOMM)Wtsi>/Hunk<tm1b(EUCOMM)Wtsi>
- Icam1: Icam1<tm1Bay>/Icam1<tm1Bay> PMID:15231732
- Igfbp3: Igfbp3<tm1Lex>/Igfbp3<tm1Lex> PMID:20926583
- Il4: Il4<tm1Cgn>/Il4<tm1Cgn> PMID:15613333
- Il6: Il6<tm1Kopf>/Il6<tm1Kopf> PMID:14988384
- Immt: Immt<Gt(AW0256)Wtsi>/Immt<+> PMID:36974636
- Ins2: Ins2<C95S>/Ins2<C95S> PMID:17303807; Ins2<C95S>/Ins2<+> PMID:17303807; Ins2<Akita>/Ins2<+> PMID:23410753
- Insyn2b: Insyn2b<em1(IMPC)J>/Insyn2b<em1(IMPC)J>
- Irs4: Irs4<tm1.1Mfw>/Y PMID:24567904
- Itgb2: Itgb2<tm1Bay>/Itgb2<tm1Bay> PMID:15231732
- Jakmip2: Jakmip2<em1(IMPC)J>/Jakmip2<em1(IMPC)J>
- Kctd1 (potassium channel tetramerisation domain containing 1): Kctd1<Mhdahst014>/Kctd1<+> PMID:28818080
- Kdm3a: Kdm3a<tm1.1Jsak>/Kdm3a<tm1.1Jsak> PMID:19624751
- Kiss1r: Kiss1r<tm1.1Lex>/Kiss1r<tm1.1Lex> PMID:22067321
- Klhdc10: Klhdc10<em1(IMPC)J>/Klhdc10<em1(IMPC)J>
- Kmt2b: Kmt2b<Gena263>/Kmt2b<+> PMID:12420138; Kmt2b<m1H>/Kmt2b<+> PMID:23826075; Kmt2b<tm1Afst>/Kmt2b<+> PMID:23826075
- Ky: Ky<em1(IMPC)J>/Ky<+>
- Ldlr: Ldlr<tm1Her>/Ldlr<tm1Her> PMID:12847522
- Lep: Lep<m1Yst>/Lep<m1Yst> PMID:21151569
- Lepr: Lepr<tm1Mgmj>/Lepr<tm1Mgmj> PMID:12594516; Lepr<db>/Lepr<db> PMID:12502493; Lepr<tm1Chua>/Lepr<tm1Chua> PMID:15389315; 11 more
- Lipe: Lipe<tm1Gam>/Lipe<tm1Gam> PMID:11316346; Lipe<tm1Rze>/Lipe<tm1Rze> PMID:12865325; Lipe<tm1Ishi>/Lipe<tm1Ishi> PMID:19723498
- Lpin1: Lpin1<fld>/Lpin1<fld> PMID:17130489
- Lrrc41: Lrrc41<em1(IMPC)J>/Lrrc41<em1(IMPC)J>
- Lztfl1: Lztfl1<tm1.3Zpl>/Lztfl1<tm1.3Zpl> PMID:30423168
- Mafa: Mafa<tm1Staka>/Mafa<tm1Staka> PMID:15923615
- Mapkapk2 (MAP kinase-activated protein kinase 2): Mapkapk2<tm1b(EUCOMM)Hmgu>/Mapkapk2<tm1b(EUCOMM)Hmgu>
- Mgat4a: Mgat4a<tm1.1Jxm>/Mgat4a<tm1.1Jxm> PMID:16377570
- Mgat5b: Mgat5b<tm1.1Cfg>/Mgat5b<tm1.1Cfg> PMID:23118208
- Mgmt: Mgmt<tm1Lds>/Mgmt<tm1Lds> PMID:17098815
- Mir375: Mir375<tm1Stf>/Mir375<tm1Stf> PMID:19289822
- Mlxipl: Mlxipl<tm1Kuy>/Mlxipl<tm1Kuy> PMID:15118080; Mlxipl<tm1Kuy>/Mlxipl<tm1Kuy> PMID:29669261
- Mpc2: Mpc2<em2Finc>/Mpc2<em2Finc> PMID:24910426
- Mpg: Mpg<tm1Lds>/Mpg<tm1Lds> PMID:17098815; Mpg<tm1Rhe>/Mpg<tm1Rhe> PMID:11463841
- Mrpl39: Mrpl39<em1(IMPC)J>/Mrpl39<+>
- mt-Tl1: mt-Tl1<m1Jiha> PMID:35998911
- Mtss2: Mtss2<tm1a(KOMP)Wtsi>/Mtss2<tm1a(KOMP)Wtsi>
- Ncor2 (nuclear receptor co-repressor 2): Ncor2<tm1Rev>/Ncor2<tm1Rev> PMID:19066220
- Neurog3: Neurog3<tm1Fgu>/Neurog3<tm1Fgu> PMID:10677506
- Ninj2: Ninj2<em1Cqxu>/Ninj2<em1Cqxu> PMID:36504350
- Nnt: Nnt<em1(IMPC)H>/Nnt<em1(IMPC)H>
- Noct: Noct<tm1Bjc>/Noct<tm1Bjc> PMID:17517647
- Nos3: Nos3<tm1.2Taka>/Nos3<tm1.2Taka> PMID:22467476; Nos3<tm3.1Plh>/Nos3<tm3.1Plh> PMID:23291238
- Npy6r (neuropeptide Y receptor Y6): Npy6r<tm1Hhzg>/Npy6r<tm1Hhzg> PMID:24411939
- Nr1i3: Nr1i3<tm1Ddm>/Nr1i3<tm1Ddm> PMID:15340055
- Nras: Nras<tm1b(EUCOMM)Hmgu>/Nras<+>
- Nuak2: Nuak2<tm1Esu>/Nuak2<+> PMID:18307533
- Nucks1: Nucks1<tm1.2Vter>/Nucks1<tm1.2Vter> PMID:24931609
- Oas1g: Oas1g<tm1b(KOMP)Wtsi>/Oas1g<+>
- Ociad1: Ociad1<em1(IMPC)J>/Ociad1<em1(IMPC)J>
- Onecut1: Onecut1<tm1Flem>/Onecut1<tm1Flem> PMID:10825208
- Osmr: Osmr<tm1Mtan>/Osmr<tm1Mtan> PMID:24695736
- P2ry13: P2ry13<tm1Dgen>/P2ry13<tm1Dgen> PMID:20817122
- Parg: Parg<tm1Zqw>/Parg<tm1Zqw> PMID:15282315
- Pdx1: Pdx1<tm1Ted>/Pdx1<tm1Ted> PMID:7935793; Pdx1<tm1Ted>/Pdx1<+> PMID:12697734; Pdx1<tm3Cvw>/Pdx1<+> PMID:16418487; 1 more
- Pfkm: Pfkm<GT(OST56064)Lex>/Pfkm<GT(OST56064)Lex> PMID:17595219
- Pigz: Pigz<em1(IMPC)J>/Pigz<em1(IMPC)J>
- Pik3c2g (phosphatidylinositol-4-phosphate 3-kinase catalytic subunit type 2 gamma): Pik3c2g<tm1Ehi>/Pik3c2g<tm1Ehi> PMID:26100075
- Pik3cb: Pik3cb<tm1.1Ehi>/Pik3cb<tm1.1Ehi> PMID:18780892
- Plaat3: Plaat3<tm1.1Hsul>/Plaat3<tm1.1Hsul> PMID:19136964
- Pparg (peroxisome proliferator activated receptor gamma): Pparg<tm2Avp>/Pparg<tm2Avp> PMID:15919792
- Ppm1l: Ppm1l<tm1Dgen>/Ppm1l<tm1Dgen> PMID:18344982
- Pradc1: Pradc1<Gt(OST419896)Lex>/Pradc1<Gt(OST419896)Lex>
- Prex2: Prex2<Gt(AH0440)Wtsi>/Prex2<Gt(AH0440)Wtsi> PMID:24367090
- Prkdc: Prkdc<scid>/Prkdc<scid> PMID:15308121
- Prlhr: Prlhr<tm1Dgen>/Prlhr<tm1Dgen> PMID:17904108
- Ranbp10: Ranbp10<tm1.1(KOMP)Vlcg>/Ranbp10<tm1.1(KOMP)Vlcg>
- Rarres2: Rarres2<tm1Yktk>/Rarres2<tm1Yktk> PMID:22355640
- Rgs10: Rgs10<Gt(OST24334)Lex>/Rgs10<Gt(OST24334)Lex>
- Rgsc1361: Rgsc1361/Rgsc1361<+>
- Rims2: Rims2<tm1Sse>/Rims2<tm1Sse> PMID:20674857
- Rnf10: Rnf10<em1(IMPC)Mbp>/Rnf10<em1(IMPC)Mbp>
- Rph3al (rabphilin 3A-like (without C2 domains)): Rph3al<tm1Sse>/Rph3al<tm1Sse> PMID:15159548
- Rps6ka3: Rps6ka3<tm1Ljg>/Y PMID:12765942
- Sack1h: Fam83h<em2(IMPC)Ccpcz>/Fam83h<+>
- Sap30: Sap30<em1(IMPC)J>/Sap30<em1(IMPC)J>
- Scml4: Scml4<em1(IMPC)J>/Scml4<em1(IMPC)J>
- Sctr: Sctr<tm1Bkcc>/Sctr<tm1Bkcc> PMID:17283064
- Sidt2: Sidt2<tm1.1Hzha>/Sidt2<tm1.1Hzha> PMID:23776622
- Sik2: Sik2<tm1Lex>/Sik2<tm1Lex> PMID:24898145
- Sim1: Sim1<tm1.1Az>/Sim1<+> PMID:14982752
- Skor1: Skor1<em1(IMPC)J>/Skor1<+>
- Slc25a46: Slc25a46<em1(IMPC)J>/Slc25a46<+>
- Slc27a5: Slc27a5<tm1Asta>/Slc27a5<tm1Asta> PMID:16618416
- Slc2a4: Slc2a4<tm1Jdz>/Slc2a4<tm1Jdz> PMID:14664706
- Slc30a8: Slc30a8<tm1.1Geno>/Slc30a8<tm1.1Geno> PMID:19706465
- Slc39a8: Slc39a8<tm1.1Brvo>/Slc39a8<tm1.1Brvo> PMID:35784893
- Slc7a11: Slc7a11<tm1b(EUCOMM)Wtsi>/Slc7a11<tm1b(EUCOMM)Wtsi>
- Slc9b2 (solute carrier family 9, subfamily B (NHA2, cation proton antiporter 2), member 2): Slc9b2<Gt(D174F03)Wrst>/Slc9b2<Gt(D174F03)Wrst> PMID:23720317; Slc9b2<tm1.1Dgfu>/Slc9b2<tm1.1Dgfu> PMID:23720317; Slc9b2<tm1.1Dgfu>/Slc9b2<+> PMID:23720317
- Sln: Sln<tm1Peri>/Sln<tm1Peri> PMID:22961106
- Slx4: Slx4<tm1a(EUCOMM)Wtsi>/Slx4<tm1a(EUCOMM)Wtsi> PMID:21240276
- Smc6: Smc6<tm1.1Arln>/Smc6<tm1.1Arln> PMID:23518413
- Snrk: Snrk<tm1Hxu>/Snrk<+> PMID:29298809
- Socs2: Socs2<tm1Wehi>/Socs2<tm1Wehi> PMID:22562833
- Ss18: Ss18<em1(IMPC)J>/Ss18<+>
- Steap3: Steap3<tm1.1Atel>/Steap3<tm1.1Atel> PMID:18617898
- Steap4 (STEAP family member 4): Steap4<tm1Dgen>/Steap4<tm1Dgen> PMID:17482547
- Syk: Syk<tm2.1(ZAP70)Fkfr>/Syk<tm2.1(ZAP70)Fkfr> PMID:22728826
- Syngr2: Syngr2<em1(IMPC)J>/Syngr2<em1(IMPC)J>
- Tacr2: Tacr2<tm1(KOMP)Wtsi>/Tacr2<tm1(KOMP)Wtsi> PMID:33427049
- Tars3: Tars3<em1(IMPC)J>/Tars3<em1(IMPC)J>
- Tbx19: Tbx19<tm1Jdr>/Tbx19<tm1Jdr> PMID:12651892
- Tcf7l2: Tcf7l2<tm1a(EUCOMM)Wtsi>/Tcf7l2<+> PMID:23028378
- Terf2ip: Terf2ip<tm1.2Tdl>/Terf2ip<tm1.2Tdl> PMID:23791522
- Thap12: Thap12<em1(IMPC)J>/Thap12<+>
- Thra: Thra<tm1Brnt>/Thra<+> PMID:12869545; Thra<tm1.1Fcas>/Thra<tm1.1Fcas> PMID:21914860
- Tnfaip1: Tnfaip1<tm1a(EUCOMM)Wtsi>/Tnfaip1<tm1a(EUCOMM)Wtsi>
- Topors: Topors<em1(IMPC)J>/Topors<em1(IMPC)J>
- Trhr: Trhr<tm1Hzg>/Trhr<tm1Hzg> PMID:17666589
- Triobp: Triobp<em1(IMPC)J>/Triobp<em1(IMPC)J>
- Ttbk1: Ttbk1<em1(IMPC)J>/Ttbk1<em1(IMPC)J>
- Usp36 (ubiquitin specific peptidase 36): Usp36<tm1b(EUCOMM)Hmgu>/Usp36<+>
- Usp47: Usp47<tm1b(EUCOMM)Wtsi>/Usp47<tm1b(EUCOMM)Wtsi>
- Vtcn1: Vtcn1<tm1Xxz>/Vtcn1<tm1Xxz> PMID:21727190
- Wdr45: Wdr45<em1Wrst>/Wdr45<em1Wrst> PMID:34043061; Wdr45<em1Wrst>/Y PMID:34043061
- Wdtc1: Wdtc1<Gt(RRF015)Byg>/Wdtc1<+> PMID:17767906
- Wfs1: Wfs1<tm1Yoka>/Wfs1<tm1Yoka> PMID:15056606
- Zfp513: Zfp513<em1(IMPC)J>/Zfp513<em1(IMPC)J>
- Zfyve19 (zinc finger, FYVE domain containing 19): Zfyve19<em1(IMPC)J>/Zfyve19<em1(IMPC)J>
- Znhit2: Znhit2<em1(IMPC)J>/Znhit2<+>

Phenotype: increased circulating glucose level
greater than the normal concentration in the blood of this major monosaccharide of the body; it is an important energy source
Identifier: MP:0005559
Parent terms: is a abnormal circulating glucose level
Child terms with annotated genes: hyperglycemia (116); increased fasting circulating glucose level (277)
